Organism: Homo sapiens
Source: Harmonizome dataset Pathway Commons Protein-Protein Interactions
Set type: interacting protein
Association: protein-protein associations from low-throughput or high-throughput protein-protein interaction data
Measurement: association by data aggregation

Genes (50):
ESR1, SMAD4, CSNK1D, MCC, SMURF1, DBN1, MACF1, TTN, CLMN, IGFBP5, CBX4, MYBPC1, UBC, PDLIM3, HIVEP3, SRPK1, HLA-B, SUMO2, TXNIP, UBE2E2, FHL2, STAT4, ZBTB40, CSRP3, PRKAB1,
EPB41, ZNF16, DEAF1, ENO1, SRF, LMNA, SP1, HES1, AKAP12, PDE4DIP, LAMA4, PAX7, SMAD3, EED, NFIL3, KCNA5, USP15, SMAD2, IKBKE, RBPJ, DOCK9, RING1, PPP2CB, NRIP1, PRNP

Gene list: FHL1
four and a half LIM domains 1. This gene encodes a member of the four-and-a-half-LIM-only protein family. Family members contain two highly conserved, tandemly arranged, zinc finger domains with four highly conserved cysteines binding a zinc atom in each zinc finger. Expression of these family members occurs in a cell- and tissue-specific mode and these proteins are involved in many cellular processes. Mutations in this gene have been found in patients with Emery-Dreifuss muscular dystrophy. Multiple alternately spliced transcript variants which encode different protein isoforms have been described.[provided by RefSeq, Nov 2009] (NCBI Entrez Gene Database, 2273)
Link: http://www.ncbi.nlm.nih.gov/gene/2273
